microRNA set: RP11-442H21.2
Species: Homo sapiens
Database: miEAA, NPInter mature

microRNAs (44):
hsa-miR-1224-3p hsa-miR-147b-3p hsa-miR-152-3p hsa-miR-18a-3p hsa-miR-18b-5p hsa-miR-204-3p hsa-miR-211-3p hsa-miR-212-5p hsa-miR-216a-3p hsa-miR-219a-5p hsa-miR-22-3p hsa-miR-28-3p hsa-miR-31-5p hsa-miR-3139 hsa-miR-328-3p hsa-miR-335-3p hsa-miR-33a-3p hsa-miR-33b-3p hsa-miR-346 hsa-miR-378a-5p hsa-miR-378b hsa-miR-378c hsa-miR-378d hsa-miR-378e hsa-miR-378f
hsa-miR-378h hsa-miR-378i hsa-miR-422a hsa-miR-423-5p hsa-miR-4458 hsa-miR-4735-5p hsa-miR-491-3p hsa-miR-493-5p hsa-miR-494-3p hsa-miR-495-3p hsa-miR-551a hsa-miR-551b-5p hsa-miR-5688 hsa-miR-665 hsa-miR-670-5p hsa-miR-708-3p hsa-miR-744-3p hsa-miR-874-3p hsa-miR-877-3p
